Organism: Candida tropicalis MYA-3404
Source: Gene Ontology annotations
Aspect: biological process
Evidence codes: IEA electronic annotation

Genes annotated directly (1):
- LAG1 (sphingosine N-acyltransferase): acts upstream of or within, IEA

Further genes annotated to more specific terms (3):
HSX11 SLD1 MTS1

GO term: ceramide biosynthetic process
The chemical reactions and pathways resulting in the formation of ceramides, any N-acylated sphingoid.
Identifier: GO:0046513
Synonyms: ceramide anabolism; ceramide biosynthesis; ceramide formation; ceramide synthesis
Parent terms: is a ceramide metabolic process; is a sphingolipid biosynthetic process
Child terms with annotated genes: glucosylceramide biosynthetic process (3)
